lmnb1
Homo sapiens, Harmonizome dataset GeneRIF Biological Term Annotations

lamin B1. The nuclear lamina consists of a two-dimensional matrix of proteins located next to the inner nuclear membrane. The lamin family of proteins make up the matrix and are highly conserved in evolution. During mitosis, the lamina matrix is reversibly disassembled as the lamin proteins are phosphorylated. Lamin proteins are thought to be involved in nuclear stability, chromatin structure and gene expression. Vertebrate lamins consist of two types, A and B. This gene encodes one of the two B type proteins, B1. Alternative splicing results in transcript variants and a duplication of this gene is associated with autosomal dominant adult-onset leukodystrophy (ADLD). [provided by RefSeq, Oct 2010] (NCBI Entrez Gene Database, 4001)

Set type: biological term
Association: gene-biological term associations from literature-supported statements describing functions of genes
Measurement: association by literature curation

Genes (2):
- LMNB1 (lamin B1)
- POU2F1 (POU class 2 homeobox 1)
